Organism: Mus musculus
Source: miEAA, miRWalk GO mature

microRNAs (24):
mmu-miR-758-3p, mmu-miR-190a-5p, mmu-miR-181a-5p, mmu-miR-126a-3p, mmu-miR-132-3p, mmu-miR-27a-3p, mmu-miR-17-5p, mmu-miR-503-5p, mmu-miR-7b-5p, mmu-miR-136-5p, mmu-miR-340-5p, mmu-miR-134-5p, mmu-miR-24-3p, mmu-miR-26a-5p, mmu-miR-34b-5p, mmu-miR-297a-5p, mmu-miR-30e-5p, mmu-miR-324-3p, mmu-miR-541-5p, mmu-miR-9-5p, mmu-miR-149-5p, mmu-miR-298-5p, mmu-miR-15a-5p, mmu-let-7b-5p

microRNA set: GO0003707 steroid hormone receptor activity
